Cell type: Early oligodendrocyte, Brain, Medulloblastoma
Species: Mus musculus
Database: CellMarker 2.0
Papers: Enhancing CDK4/6 inhibitor therapy for medulloblastoma using nanoparticle delivery and scRNA-seq-guided combination with sapanisertib. Science advances 2022 (PMID 35080986)
Tissue: Brain
Condition: Medulloblastoma

Marker genes (1):
- Olig1 (oligodendrocyte transcription factor 1): experiment (PMID 35080986)
